GO term: type II transforming growth factor beta receptor binding
Species: Sus scrofa
Database: Gene Ontology annotations
Description: Binding to a type II transforming growth factor beta receptor.
Identifier: GO:0005114
Synonyms: TGF-beta type II binding; transforming growth factor beta receptor type II binding; type II TGF-beta binding
Parent terms: is a transforming growth factor beta receptor binding
Aspect: molecular function
Evidence codes: IBA biological aspect of ancestor; IDA direct assay; IEA electronic annotation; ISS sequence or structural similarity

Genes annotated directly (8):
- TGFB2 (transforming growth factor beta 2): enables, ISS
- TGFBR1 (transforming growth factor beta receptor 1): enables, IEA
- TGFB3 (transforming growth factor beta 3): enables, ISS; IEA
- ENG (endoglin): enables, IDA PMID:8294451; IEA
- AMH (anti-Mullerian hormone): enables, IEA; ISS
- TGFBR3 (transforming growth factor beta receptor 3): enables, IBA; IEA
- TGFB1 (transforming growth factor beta 1): enables, ISS; IEA
- TGFBR3L (transforming growth factor beta receptor 3 like): enables, IBA
